Organism: Homo sapiens
Source: Enrichr library Rare Diseases AutoRIF ARCHS4 Predictions
Set type: genes associated with a disease
Resource: https://amp.pharm.mssm.edu/geneshot/

Genes (200):
SEPTIN9, PRPF19, E2F1, SMARCD2, POLRMT, SBF1, ABCA7, HGS, SART1, HDAC1, CCAR2, KCNAB2, DPP7, ATP13A1, CSNK1G2, CRTC2, FBXL19, CHERP, CAPN15, INTS1, SYVN1, CLASRP, MRPL4, ALDOA, NOP53,
YARS1, AUP1, AKAP8L, NELFB, BAG6, NRROS, POM121, IMPDH1, CORO7, PES1, RALY, TRAP1, SEC24C, CPSF1, CIZ1, REXO1, PTPA, ATXN7L3, STXBP2, NUP210, SUPT5H, PNPLA6, EIF3G, APH1A, GTPBP1,
U2AF2, FASTK, CNPY3, PITPNM1, DNM2, DHX37, CARMIL2, CMTR1, DDX54, AK2, KDM5C, EIF3B, SREBF2, PFKL, SYMPK, MAZ, PTPN6, NDOR1, CDC37, TRIM28, CNOT3, ARRDC1, SMG5, FBRS, TYK2,
SF1, ARF1, HNRNPUL1, SMARCB1, UPF1, DENND4B, USP19, NBEAL2, VARS1, AP2M1, KHSRP, GRK2, EML3, ATAD3A, MYBBP1A, RPS6KA1, ANAPC2, HDAC10, ATP2A3, SHKBP1, SYNGR2, FARSA, OGFR, TUFM, TKT,
LGALS9, GRB2, ARHGEF2, AP1B1, PHF19, SRPRA, IRAK1, MAN2B1, PPP6R1, EIF4H, NEURL4, UNC13D, UNC93B1, PPP5C, RAB35, FBXO41, CLPTM1, PRRC2A, GRK6, PPAN-P2RY11, HNRNPL, ARHGAP4, POLD1, PTK2B, VPS51,
MYO1G, DCAF15, NDUFV1, GAK, MTA2, SGTA, NOC2L, CAPN1, ATP6AP1, TAOK2, TMEM259, ZNF865, KLF16, AARS1, PUF60, XAB2, RAB1B, CYTH1, MYO9B, RPS6KA4, SKIC2, TRABD, CLCN7, STAT5A, GCN1,
GRINA, GPAA1, PKN1, REPIN1, SCAF1, CLUH, OAZ1, FMNL1, PYCR2, PRKCSH, ATXN2L, MLF2, INCENP, THOP1, SIPA1, TFEB, PLEKHM2, MED25, RAB5C, MOGS, GANAB, PI4KA, SH3BP1, RELT, RAVER1,
HSF1, GNB2, MAF1, STIP1, MCM2, POLD2, ADRM1, PTBP1, BSG, SNRPB, MCM5, EEF2, PSMD3, USP5, CSK, TMC6, SF3A2, ARHGAP45, RPL8, LONP1, PPP1R9B, KLHDC3, RUSF1, DGKZ, USF2

Gene list: Cyclosporiasis
